# tibia epiphysis

Organism: Mus musculus
Source: Alliance of Genome Resources curated wild-type expression
Aspect: anatomical structure

Genes expressed here (24):
- Acan (aggrecan): (TS28, RNA in situ) PMID:19389355
- Atf5 (activating transcription factor 5): (TS28, RNA in situ) PMID:19712269
- Col10a1 (collagen, type X, alpha 1): (TS23, immunohistochemistry) PMID:12033735; (TS28, immunohistochemistry) PMID:25600960; 6 more
- Col2a1 (collagen, type II, alpha 1): (TS28, immunohistochemistry) PMID:25600960; (TS28, immunohistochemistry) PMID:24735995; 4 more
- Dkk1 (dickkopf WNT signaling pathway inhibitor 1): (TS28, RNA in situ) PMID:16730481
- H4c3 (H4 clustered histone 3): (TS28, RNA in situ) PMID:19389355
- Htra1 (HtrA serine peptidase 1): (TS28, immunohistochemistry) PMID:14973287
- Ibsp (integrin binding sialoprotein): (TS23, RNA in situ) PMID:12033735; (TS23, immunohistochemistry) PMID:12033735
- Ift140 (intraflagellar transport 140): (TS28, immunohistochemistry) PMID:31238004
- Ihh (Indian hedgehog): (TS28, immunohistochemistry) PMID:25600960; (TS26, RNA in situ) PMID:11371614
- Mmp13 (matrix metallopeptidase 13): (TS28, immunohistochemistry) PMID:22318228
- Pim2 (Pim2, proto-oncogene, serine/threonine kinase): (TS26, immunohistochemistry) PMID:17476689
- Pth1r (parathyroid hormone 1 receptor): (TS26, RNA in situ) PMID:11371614
- Rara (retinoic acid receptor, alpha): (TS28, RNA in situ) PMID:19389355
- Rarb (retinoic acid receptor, beta): (TS28, RNA in situ) PMID:19389355
- Rarg (retinoic acid receptor, gamma): (TS28, RNA in situ) PMID:19389355
- Sox9 (SRY (sex determining region Y)-box 9): (TS28, RNA in situ) PMID:19389355
- Sp7 (Sp7 transcription factor 7): (TS28, immunohistochemistry) PMID:22318228
- Spp1 (secreted phosphoprotein 1): (TS23, immunohistochemistry) PMID:12033735; (TS23, RNA in situ) PMID:12033735
- Timp1 (tissue inhibitor of metalloproteinase 1): (TS28, immunohistochemistry) PMID:11052264
- Timp2 (tissue inhibitor of metalloproteinase 2): (TS28, immunohistochemistry) PMID:11052264
- Tnc (tenascin C): (TS26, immunohistochemistry) PMID:15694413
- Ucma (upper zone of growth plate and cartilage matrix associated): (TS27, immunohistochemistry) PMID:18156182; (TS26, RNA in situ) PMID:18156182; 4 more
- Zfp354c (zinc finger protein 354C): (TS28, immunohistochemistry) PMID:12070276

Identifier: EMAPA:37771
Parent terms: is a long bone epiphysis; part of tibia
